methylmalonic aciduria and homocystinuria type cblF
Xenopus tropicalis, Alliance of Genome Resources disease annotations

A methylmalonic acidemia that is characterized by the accumulation of cobalamin in lysosomes which is then unable to synthesize the cofactors adenosylcobalamin (AdoCbl) and methylcobalamin (MeCbl) and that has material basis in homozygous or compound heterozygous mutation in the LMBRD1 gene on chromosome 6q13.

Identifier: DOID:0050717
Synonyms: cblF; cobalamin F deficiency; cobalamin F disease; defect in lysosomal release of cobalamin; MAHCF; Methylmalonic Acidemia and Homocystinuria, CblF Type
Parent terms: is a Methylmalonic Aciduria and Homocystinuria
Evidence codes: IEA electronic annotation

Associated genes (1):
- lmbrd1 (LMBR1 domain containing 1): implicated via orthology, IEA based on LMBRD1 (Hsa)
